Organism: Drosophila melanogaster
Source: Gene Ontology annotations
Aspect: biological process
Evidence codes: IBA biological aspect of ancestor; IDA direct assay; IEA electronic annotation; IMP mutant phenotype; ISS sequence or structural similarity

Genes annotated directly (6):
- Rbcn-3A (Rabconnectin-3A): involved in, IMP PMID:19758563
- Rbcn-3B (Rabconnectin-3B): involved in, IMP PMID:19758563
- Vha16-1: involved in, IMP PMID:32269334; IEA
- Vha55: involved in, IDA PMID:16735441; IBA
- Vha68-1: involved in, ISS
- VhaAC39-1: involved in, IMP PMID:19758563; IBA

Genes annotated directly: involved in, IBA (11):
Vha100-5 Vha100-1 Vha100-3 CG14671 Vha36-3 Vha36-2 Vha36-1 Vha100-2 CG9592 Vha100-4 VhaAC39-2

Genes annotated directly: involved in, IEA (4):
Vha16-4, Vha16-2, Vha16-5, Vha16-3

Further genes annotated to more specific terms (3):
- Snapin (SNAP associated protein)
- VhaSFD
- Wdr24 (WD repeat domain 24)

GO term: vacuolar acidification
Any process that reduces the pH of the vacuole, corresponding to an increase in hydrogen ion concentration.
Identifier: GO:0007035
Parent terms: is a intracellular pH reduction
Child terms with annotated genes: lysosomal lumen acidification (3)
